Gene set: Small Intestine-gut Endothelial Cell
Species: Homo sapiens
Database: Enrichr library Tabula Sapiens
Set type: marker genes of a cell type
Resource: https://tabula-sapiens-portal.ds.czbiohub.org/

Genes (100):
RPS3, RPS18, HSPA1A, MT-CO3, ITM2B, FOS, RPS14, CLU, TPT1, RPS23, MT-CYB, RPS8, RPLP1, RPL37, RPL3, RPS24, RPL32, RPS11, RPS15A, FAU, MT-ND3, RPL12, RPS25, RPL28, EIF1,
GSN, RPS6, RPL15, RPL6, RPL18, RPL37A, KLF2, RPL36, H3-3B, FTL, RPS15, MT-ATP6, FTH1, RPS27A, RPL27A, B2M, SLC2A3, MT-CO1, NACA, RPS2, RPS3A, MT-ND2, CAV1, RPL34, RPS4X,
MT-CO2, RPLP2, JUND, THBD, RPL29, TXNIP, RPL18A, S100A10, IFITM3, TMSB4X, RPL41, PTMA, RPL7A, JUN, RPL19, RPS27, EEF1A1, HLA-E, RPL8, RPS9, RPL14, ZFP36, TM4SF1, EMP1, MT-ND5,
RPS28, MT-ND4, VIM, RPS19, HSP90AA1, RPL13A, RPL11, TMSB10, MT2A, SPARCL1, RPL9, SOCS3, MT-ND1, RPL39, FABP5, RPL30, TIMP3, RPS13, RPL35A, RPS7, ADIRF, RPL5, RPL21, RACK1, S100A6
